Organism: Homo sapiens
Source: DisGeNET, curated associations
Class: Disease or Syndrome

Associated genes (25):
- FANCA (FA complementation group A): score 0.70; CTD, GENOMICS_ENGLAND; 5 papers
- FANCC (FA complementation group C): score 0.70; CTD, GENOMICS_ENGLAND; 5 papers
- FANCD2 (FA complementation group D2): score 0.70; CTD, GENOMICS_ENGLAND; 4 papers
- FANCG (FA complementation group G): score 0.70; CTD, GENOMICS_ENGLAND; 5 papers
- FANCL (FA complementation group L): score 0.70; CTD, GENOMICS_ENGLAND; 6 papers
- FANCM (FA complementation group M): score 0.70; CTD, GENOMICS_ENGLAND; 6 papers
- BRIP1 (BRCA1 interacting DNA helicase 1): score 0.70; CTD, GENOMICS_ENGLAND; 3 papers
- SLX4 (SLX4 structure-specific endonuclease subunit): score 0.70; CTD, GENOMICS_ENGLAND; 4 papers
- BRCA1 (BRCA1 DNA repair associated): score 0.60; GENOMICS_ENGLAND, ORPHANET; 4 papers
- ERCC4 (ERCC excision repair 4, endonuclease catalytic subunit): score 0.60; GENOMICS_ENGLAND, ORPHANET; 2 papers
- RAD51 (RAD51 recombinase): score 0.60; GENOMICS_ENGLAND, ORPHANET; 2 papers
- RAD51C (RAD51 paralog C): score 0.60; CTD, GENOMICS_ENGLAND; 4 papers
- UBE2T (ubiquitin conjugating enzyme E2 T): score 0.59; GENOMICS_ENGLAND, ORPHANET; 2 papers
- XRCC2 (X-ray repair cross complementing 2): score 0.54; GENOMICS_ENGLAND, ORPHANET; 3 papers
- MAD2L2 (mitotic arrest deficient 2 like 2): score 0.51; GENOMICS_ENGLAND, ORPHANET; 2 papers
- BRCA2 (BRCA2 DNA repair associated): score 0.50; GENOMICS_ENGLAND; 3 papers
- FANCF (FA complementation group F): score 0.50; GENOMICS_ENGLAND; 2 papers
- FANCI (FA complementation group I): score 0.50; GENOMICS_ENGLAND; 4 papers
- FANCB (FA complementation group B): score 0.48; GENOMICS_ENGLAND; 1 papers
- FANCE (FA complementation group E): score 0.40; GENOMICS_ENGLAND; 3 papers
- TNF (tumor necrosis factor): score 0.40; CTD; 1 papers
- PALB2 (partner and localizer of BRCA2): score 0.40; GENOMICS_ENGLAND; 3 papers
- ERCC1 (ERCC excision repair 1, endonuclease non-catalytic subunit): score 0.32; GENOMICS_ENGLAND; 1 papers
- RFWD3 (ring finger and WD repeat domain 3): score 0.32; ORPHANET; 1 papers
- MX1 (MX dynamin like GTPase 1): score 0.30; CTD; 1 papers

Disease: Fanconi Anemia
UMLS: C0015625
